head morphology variant WBPhenotype:0000071
Caenorhabditis elegans, WormEnrichr library RNAi Phenotypes WormBase 2018

Set type: genes associated with a phenotype

Genes (9):
wrn-1, dpy-23, let-19, sptf-3, sptl-1, ref-1, ascc-1, ceh-32, aps-2
